Factor: DMRT1 (doublesex and mab-3 related transcription factor 1)
Species: Homo sapiens
Database: GTRD 20.06
Method: at least one ChIP-seq meta-cluster of the factor in the promoter, -1000 to +100 bp from the transcription start site

Bound genes (444):
AC005280.1, AC007029.1, AC008622.2, AC022509.3, AC023509.3, AC068831.6, AC073508.3, AC087388.1, AC091271.1, AC105020.6, AC114956.3, AC133550.3, AC135048.3, AC145285.6, ACAD9, ACTMAP, AGPS, AGR2, AKAP9, AKT1S1, AL451085.1, ANKRA2, AP005329.3, APBB3, APLF,
AQR, ARL1, ARRDC3, ARRDC3-AS1, ATG13, ATP10B, ATP5PB, ATP6V1D, ATP6V1G2, ATP6V1G2-DDX39B, ATPSCKMT, ATXN2L, AVL9, B9D2, BAG6, BCLAF1, BEST1, BRAT1, BRCA1, BRD2, BSCL2, BTF3L4, C11orf71, C17orf75, C5orf52,
C8orf44, C9orf43, CAMLG, CAND1, CAPZA2, CASD1, CCDC192, CCDC97, CCNG2, CCT5, CDKN1B, CENPK, CENPP, CEP120, CFAP68, CFDP1, CHAC1, CHD2, CHMP4C, CHP1, CIRBP, CLDN4, CLIC1, CLTC, CNTFR,
COASY, COG5, COPB1, COQ7, COQ7-DT, COX7A2L, COXFA4, CROCCP2, CT62, CTDSPL2, CTSO, CWC25, CYP1B1-AS1, DCAF17, DCLRE1A, DDIT4, DDX21, DDX55, DEDD, DMTF1-AS1, DNAAF10, DNMBP, DOHH, DPH6-DT, DUSP6,
ECH1, EDC3, EEF1G, EGR1, EGR2, EIF2S1, EIF3B, ELP3, EMG1, EMG1-1, ENC1, ENSG00000120709, ENSG00000184220, ENSG00000186301, ENSG00000203804, ENSG00000213594, ENSG00000214900, ENSG00000224467, ENSG00000228293, ENSG00000228791, ENSG00000232874, ENSG00000233937, ENSG00000244879, ENSG00000245750, ENSG00000248275,
ENSG00000249262, ENSG00000256643, ENSG00000257800, ENSG00000258404, ENSG00000258529, ENSG00000259238, ENSG00000259354, ENSG00000259595, ENSG00000268061, ENSG00000270024, ENSG00000270269, ENSG00000271741, ENSG00000272273, ENSG00000273084, ENSG00000279086, ENSG00000279407, ENSG00000282682, ERBB3, ESF1, ETFBKMT, EWSR1, EXD1, EXO1, FAM168A, FBXO48,
FBXW11, FCSK, FDXACB1, FERRY3, FMC1, FNBP4, FOXP1, FXYD3, FZR1, GABPA, GABPB1, GANC, GAPVD1, GCHFR, GDF15, GIN1, GIRGL, GLOD4, GNS, GPR160, GRK6, GRPEL2, GTF2IRD1, H2AC8, H2BC8,
H3C11, HARBI1, HARS1, HARS2, HBP1, HDGF, HEXA, HEXA-AS1, HIGD2A, HNMT, HOXA-AS3, HOXA11-AS, HOXA9, HSD17B2, HSPA4, HYCC2, IDH3B, IFNAR1, IK, ING3, INTS14, IPO11, IPO13, JMY, KCMF1,
KCNK1, KCTD16, KHDC4, KIF2C, KPNB1, KPTN, KXD1, LAD1, LINC-PINT, LINC01132, LINC01411, LINC01730, LINC02889, LINC03014, LINC03015, LOC100507250, LOC101929609, LOC105370532, LRIF1, LRP6, LSM5, LSM8, LUC7L2, LURAP1L-AS1, MACC1,
MALSU1, MAN2C1, MARF1, MARK4, MARS1, MCCC2, MCTP2, MDC1, METTL15, METTL8, MIR4727, MIR5687, MIR6076, MKKS, MRM3, MRPL1, MRPL11, MRPL13, MRPL43, MRPL46, MRPL48, MRPL51, MRPS11, MRPS12, MRPS33,
MTBP, MTIF2, MTIF3, MTTP, MYL12A, MYOF, NBPF1, NCAPD2, NDUFA2, NDUFA5, NDUFAF5, NDUFB3, NFKBIL1, NFKBIZ, NFX1, NHLRC2, NKAPD1, NOL8, NOP16, NOP58, NUCKS1, NUP107, NUP155, OXA1L, PAAF1,
PBX1, PCBP1-AS1, PDE4D, PEX1, PHB2, PHF12, PHYKPL, PIH1D2, PIPOX, PLA2G2A, PLA2G6, PMVK, PNO1, POLE3, POLR1A, POLR2M, PPFIBP2, PPIA, PPIP5K2, PPP1R1B, PPP1R37, PPP2R5B, PPP2R5C, PPWD1, PRCC,
PRDM1, PRKCI, PRLR, PRR15, PSAT1, PSMC3, PTCD2, PTCD3, PYGB, R3HDM1, RACK1, RAD51AP1, RAPGEF6, RBBP4, RBBP5, RBCK1, RBM4, RBM48, RHBDD3, RNF186, RNF186-AS1, RNU5B-1, RPL18, RPL22L1, RPL32P3,
RPL41, RPL7L1P8, RPS14, S100A10, S100A11, SARS2, SCAP, SEC11A, SEC61A1, SELENOP, SEMA3C, SEPHS2, SERPINH1, SETD1A, SFSWAP, SH2B1, SH2D4A, SIRT4, SKIDA1, SLC24A1, SLC28A2-AS1, SLC35A4, SLC3A2, SLC7A11, SLTM,
SLX4IP, SMARCE1, SMIM12, SMIM15, SNAP23, SNHG3, SNORA73A, SNORD35B, SNORD49A, SNORD95, SNRPA, SNRPA1, SNX1, SNX8, SOX30, SPAG1, SPHK2, SPINK5, SREK1IP1, SRI, SRSF1, SRSF5, STX10, SUB1, SUCLG1,
SUMF2, SYF2, TAF15, TARBP2, TASOR2, TBC1D1, TBC1D17, TBC1D5, TEP1, TFAP2A, THBS4, THRB, TIMM13, TMCO4, TMEM267, TMEM62, TMEM87A, TMEM9, TNFRSF14, TNFSF9, TNPO3, TPD52L2, TPI1P2, TRIB3, TRIM31,
TRIM52, TRMT10A, TRMT61B, TSG101, TSGA10, TSLIG1, TSPAN8, TWNK, TXN2, TXNDC12, UBLCP1, UGT1A6, UIMC1, USP3, USP53, UTP15, VCPIP1, VEGFA, VPS28, VPS33B, VPS33B-DT, VPS50, VTI1A, WARS1, WDR25,
WDR74, WDR77, WDR89, WRAP53, XRCC5, YIPF5, ZC3HC1, ZDHHC6, ZFAND5, ZMAT2, ZMYM6, ZNF106, ZNF169, ZNF207, ZNF557, ZNF608, ZNF770, ZRANB3, ZSCAN21
